chromatin remodeling
Candida albicans SC5314, Gene Ontology annotations

A dynamic process of chromatin reorganization resulting in changes to chromatin structure. These changes allow DNA metabolic processes such as transcriptional regulation, DNA recombination, DNA repair, and DNA replication.

Identifier: GO:0006338
Synonyms: chromatin modeling; chromatin modelling; chromatin remodelling
Parent terms: is a chromatin organization
Child terms with annotated genes: nucleosome organization (13); epigenetic regulation of gene expression (53); transcription elongation-coupled chromatin remodeling (3); DNA repair-dependent chromatin remodeling (5)
Aspect: biological process
Evidence codes: IBA biological aspect of ancestor; IEA electronic annotation; IMP mutant phenotype

Genes annotated directly (5):
- SWR1 (chromatin-remodeling protein): acts upstream of or within, IMP PMID:25862154 | involved in, IBA
- HIR2: acts upstream of or within, IEA | involved in, IBA
- YAF9 (Yaf9p): acts upstream of or within, IMP PMID:38376217 | involved in, IBA
- CAALFM_C400260WA (histone demethylase): acts upstream of or within, IEA | involved in, IBA
- STH1: acts upstream of or within, IMP PMID:31249561

Genes annotated directly: acts upstream of or within, IEA (6):
- ACT1 (actin)
- CAALFM_C204780WA (uncharacterized protein)
- CAALFM_C102940CA (uncharacterized protein)
- CAALFM_C208720WA (uncharacterized protein)
- ASF1 (nucleosome assembly factor)
- CAALFM_C104490WA (uncharacterized protein)

Genes annotated directly: involved in, IBA (31):
ADA2, ARP4, ARP5, BDF1, CAALFM_C105750CA, CAALFM_C205510CA, CAALFM_C209880CA, CAALFM_C301210CA, CAALFM_C304540CA, CAALFM_C402570CA, CAALFM_C402690WA, CAALFM_C406450WA, CAALFM_C601590WA, CAALFM_C601850WA, CAALFM_C603950CA, CAALFM_CR00750CA, GCN5, HAT2, HIR1, HMO1, HMT1, INO80, NHP6A, RSC2, RSC4,
RVB1, RVB2, SFH1, SNF5, TAF14, UME1

Further genes annotated to more specific terms (60):
CDC68 SNF2 CAALFM_C302760CA RRP6 RAD6 CAALFM_C307630CA CAALFM_C301310WA HAT1 HHF1 DPB4 POL2 HHT21 BRE1 HTA2 SPT4 ASH2 HST3 CAALFM_C502780WA YDJ1 CAALFM_C101590CA TRA1 HTA3 RPD31 HDA1 RRP8
HSP90 HST1 CAALFM_C602430WA SIN3 POB3 CAALFM_C602310WA CAC2 HOS2 FUN30 CAALFM_C208630CA SPT5 HHO1 SIR2 HHT2 SPT6 HOS1 SAS3 HST2 HHT1 RPD3 CAALFM_C103360WA CAALFM_C504640CA CAALFM_C700070CA HTA1 CGA1
RTT109 SET5 ISW2 CAC1 ESA1 CAALFM_C107340WA NAP1 DOT1 CSM1 CSE4
